Natrialba magadii: curated Gene Ontology annotations
Source: UniProt-GOA
Evidence codes: EXP inferred from experiment

extracellular region (cellular component, GO:0005576)
- nep (Halolysin-like extracellular serine protease Nep): located in, EXP PMID:10879563; located in, EXP PMID:18553052
